Structure: pectoral fin cartilage
Species: Danio rerio
Database: Alliance of Genome Resources curated wild-type expression
Description: Cartilage which is part of the pectoral fin.
Identifier: ZFA:0000257
Synonyms: pectoral fin cartilages
Parent terms: is a paired fin cartilage; part of pectoral fin skeleton
Child terms with annotated genes: scapulocoracoid (6)
Aspect: zebrafish anatomy

Genes expressed here (45):
- bmper (BMP binding endothelial regulator): (Hatching:Long-pec, RNA in situ) PMID:16439480
- calua (calumenin a): (Pharyngula:High-pec, RNA in situ); (Hatching:Long-pec, RNA in situ)
- cnmd (chondromodulin): (Hatching:Long-pec, RNA in situ); (Pharyngula:High-pec, RNA in situ)
- cobll1b (cordon-bleu WH2 repeat protein like 1b): (Pharyngula:High-pec, RNA in situ); (Hatching:Long-pec, RNA in situ)
- col15a1a (collagen, type XV, alpha 1a): (Pharyngula:High-pec, RNA in situ); (Hatching:Long-pec, RNA in situ)
- col27a1a (collagen, type XXVII, alpha 1a): (Pharyngula:High-pec, RNA in situ); (Hatching:Long-pec, RNA in situ)
- col2a1a (collagen, type II, alpha 1a): (Larval:Protruding-mouth, RNA in situ) PMID:18430553; (Hatching:Pec-fin, RNA in situ) PMID:29750247; 2 more
- col9a2 (collagen type IX alpha 2 chain): (Hatching:Long-pec, RNA in situ); (Pharyngula:High-pec, RNA in situ)
- col9a3 (collagen, type IX, alpha 3): (Hatching:Long-pec, RNA in situ); (Pharyngula:High-pec, RNA in situ)
- cpn1 (carboxypeptidase N subunit 1): (Pharyngula:High-pec, RNA in situ); (Hatching:Long-pec, RNA in situ)
- crispld1b (cysteine rich secretory protein LCCL domain containing 1b): (Pharyngula:High-pec, RNA in situ); (Hatching:Long-pec, RNA in situ)
- ddr2a (discoidin domain receptor tyrosine kinase 2a): (Larval:Protruding-mouth, RNA-seq) PMID:42323896; (Larval:Day 5, RNA-seq) PMID:42323896
- epyc (epiphycan): (Larval:Protruding-mouth, RNA in situ) PMID:16458084; (Hatching:Long-pec, RNA in situ) PMID:16458084
- fam20b (FAM20B glycosaminoglycan xylosylkinase): (Hatching:Long-pec, RNA in situ) PMID:21901110
- fkbp10b (FKBP prolyl isomerase 10b): (Pharyngula:High-pec, RNA in situ); (Hatching:Long-pec, RNA in situ)
- fxyd3 (FXYD domain containing ion transport regulator 3): (Pharyngula:High-pec, RNA in situ); (Hatching:Long-pec, RNA in situ)
- fzd8a (frizzled class receptor 8a): (Hatching:Long-pec, RNA in situ) PMID:19595791
- gja1b (gap junction protein alpha 1b): (Larval:Protruding-mouth, RNA in situ) PMID:15895415
- hand2 (heart and neural crest derivatives expressed 2): (Pharyngula:High-pec, RNA in situ); (Hatching:Long-pec, RNA in situ)
- id1 (inhibitor of DNA binding 1, HLH protein): (Hatching:Long-pec, RNA in situ); (Pharyngula:High-pec, RNA in situ)
- loxl3b (lysyl oxidase like 3b): (Hatching:Long-pec, RNA in situ); (Pharyngula:High-pec, RNA in situ)
- matn4 (matrilin 4): (Hatching:Long-pec, RNA in situ); (Pharyngula:High-pec, RNA in situ)
- mgp (matrix Gla protein): (Larval:Days 7-13, RNA in situ) PMID:16458082
- mir214a (microRNA 214a): (Adult, RNA in situ) PMID:29487295
- nid2a (nidogen 2a (osteonidogen)): (Pharyngula:High-pec, RNA in situ); (Hatching:Long-pec, RNA in situ)
- nog3 (noggin 3): (Pharyngula:High-pec, RNA in situ); (Hatching:Long-pec, RNA in situ)
- papss2b (3'-phosphoadenosine 5'-phosphosulfate synthase 2b): (Hatching:Long-pec, RNA in situ); (Pharyngula:High-pec, RNA in situ)
- pdcd6 (programmed cell death 6): (Pharyngula:High-pec, RNA in situ); (Hatching:Long-pec, RNA in situ)
- perp (p53 apoptosis effector related to pmp22): (Hatching:Long-pec, RNA in situ) PMID:15529176
- plod3 (procollagen-lysine, 2-oxoglutarate 5-dioxygenase 3): (Pharyngula:High-pec, RNA in situ); (Hatching:Long-pec, RNA in situ)
- ptpn2b (protein tyrosine phosphatase non-receptor type 2b): (Hatching:Long-pec, RNA in situ); (Pharyngula:High-pec, RNA in situ)
- rargb (retinoic acid receptor, gamma b): (Pharyngula:High-pec, RNA in situ); (Hatching:Long-pec, RNA in situ)
- rrbp1b (ribosome binding protein 1b): (Hatching:Long-pec, RNA in situ); (Pharyngula:High-pec, RNA in situ)
- sec23a (Sec23 homolog A, coat complex II component): (Larval:Protruding-mouth, RNA in situ) PMID:16980979
- sema3d (sema domain, immunoglobulin domain (Ig), short basic domain, secreted, (semaphorin) 3D): (Hatching:Long-pec, RNA in situ) PMID:9915572; (Larval:Protruding-mouth, RNA in situ) PMID:9915572
- si:ch211-204c21.1 (si:ch211-204c21.1): (Hatching:Long-pec, RNA in situ); (Pharyngula:High-pec, RNA in situ)
- sox9a (SRY-box transcription factor 9a): (Hatching:Long-pec, RNA in situ) PMID:29409755; (Hatching:Long-pec, RNA in situ) PMID:29750247; 5 more
- sox9b (SRY-box transcription factor 9b): (Hatching:Pec-fin, RNA in situ) PMID:23840804; (Hatching:Pec-fin, RNA in situ) PMID:15689370; 1 more
- sparc (secreted protein, acidic, cysteine-rich (osteonectin)): (Larval:Protruding-mouth, RNA in situ) PMID:18430553
- ssr3 (signal sequence receptor, gamma): (Pharyngula:High-pec, RNA in situ); (Hatching:Long-pec, RNA in situ)
- tbx5a (T-box transcription factor 5a): (Hatching:Long-pec, RNA in situ) PMID:10821756
- tfe3b (transcription factor binding to IGHM enhancer 3b): (Larval:Protruding-mouth, RNA in situ) PMID:21932325
- trpv4 (transient receptor potential cation channel, subfamily V, member 4): (Hatching:Long-pec, RNA in situ) PMID:17161658
- uxs1 (UDP-glucuronate decarboxylase 1): (Larval:Day 5, RNA in situ) PMID:20226781
- xylt1 (xylosyltransferase I): (Hatching:Long-pec, RNA in situ) PMID:21901110

Further genes annotated to more specific terms (2):
- col2a1b (collagen, type II, alpha 1b)
- satb2 (SATB homeobox 2)
